Gene list: PMC6014489 F1
Species: Homo sapiens
Database: Enrichr library PFOCR Pathways 2023
Study: PMC6014489
Set type: genes read from a pathway figure of a published paper
Resource: https://pfocr.wikipathways.org/

Genes (31):
- WNT10B (Wnt family member 10B)
- PRICKLE1 (prickle planar cell polarity protein 1)
- APC2 (APC regulator of Wnt signaling pathway 2)
- CUL1 (cullin 1)
- DVL1 (dishevelled segment polarity protein 1)
- SOX1 (SRY-box transcription factor 1)
- SKP1 (S-phase kinase associated protein 1)
- BAMBI (BMP and activin membrane bound inhibitor)
- DAAM2 (dishevelled associated activator of morphogenesis 2)
- AXIN2 (axin 2)
- SMAD4 (SMAD family member 4)
- NFATC1 (nuclear factor of activated T cells 1)
- TP53 (tumor protein p53)
- JUN (Jun proto-oncogene, AP-1 transcription factor subunit)
- CCND3 (cyclin D3)
- PPARD (peroxisome proliferator activated receptor delta)
- RHOA (ras homolog family member A)
- NLK (nemo like kinase)
- SOST (sclerostin)
- FZD1 (frizzled class receptor 1)
- FZD10 (frizzled class receptor 10)
- PRKCA (protein kinase C alpha)
- WNT1 (Wnt family member 1)
- WIF1 (Wnt inhibitory factor 1)
- DKK1 (dickkopf Wnt signaling pathway inhibitor 1)
- CACYBP (calcyclin binding protein)
- NKD2 (NKD inhibitor of Wnt signaling pathway 2)
- SMAD3 (SMAD family member 3)
- FOSL1 (FOS like 1, AP-1 transcription factor subunit)
- MYC (MYC proto-oncogene, bHLH transcription factor)
- LRP6 (LDL receptor related protein 6)
